PFOCR Pathway Figure Associations 2024
Organism: Homo sapiens
Source: Harmonizome
Sets of genes/proteins extracted from pathway figures in research publications using optical character recognition, updated for 2024

## PMC11007064__F6
Enhanced GATA4 expression in senescent systemic lupus erythematosus monocytes promotes high levels of IFNA production (Pathway Figure Optical Character Recognition, )
Genes: CDKN2A, CGAS, GATA4, IRF3

## PMC2901146__F2
Taxol biosynthetic pathway (Pathway Figure Optical Character Recognition, )
Genes: C9, KLHL27, PAM

## PMC10534675__F1
Recent Advances in the Treatment of Pulmonary Arterial Hypertension Associated with Connective Tissue Diseases (Pathway Figure Optical Character Recognition, )
Genes: BMPR2, PAH

## PMC1174965__F4
Regulation of lipopolysaccharide (LPS) signaling by suppressor of cytokine signaling 1 (SOCS1) (Pathway Figure Optical Character Recognition, )
Genes: IFNG, IRF3, MYD88, SOCS1, STAT1, TRAF6

## PMC10253306__F2
Interactions found in polyQ-containing ID hub proteins located in both cytoplasm and nucleus using protein interaction annotation of HPRD (Pathway Figure Optical Character Recognition, )
Genes: ATXN1, HDAC3, USP7

## PMC1526596__F1
P38 mitogen-activated protein kinase (MAPK) signaling cascade in T cells (Pathway Figure Optical Character Recognition, )
Genes: CD28, GADD45A, GADD45B, ZAP70

## PMC2696318__F6
ROLES OF THE RAF/MEK/ERK PATHWAY IN CELL GROWTH, MALIGNANT TRANSFORMATION AND DRUG RESISTANCE (Pathway Figure Optical Character Recognition, )
Genes: CDK4, CDK6, MDM2, PTEN

## PMC10937991__F8
Graphical abstract (Pathway Figure Optical Character Recognition, )
Genes: IFNG, IFNGR2, JAK2

## PMC156758__F1
NEW EMBO MEMBER'S REVIEW (Pathway Figure Optical Character Recognition, )
Genes: IL2, IL4, TRAF2

## PMC11056704__F8
Graphic illustration for role of oestrogen‐induced exosomal SNHG17‐CCL13‐CCR2‐M2 macrophage axis in ovarian cancer (Pathway Figure Optical Character Recognition, )
Genes: CCL13, CCR2

## PMC10216619__F2
Adiponectin paradox and its related pathways during COVID-19 infection (Pathway Figure Optical Character Recognition, )
Genes: ACE2, CDH13, HMGB1, TMPRSS2

## PMC1804379__F7
Aldosterone-induced Sgk1 relieves Dot1a-Af9–mediated transcriptional repression of epithelial Na+ channel A (Pathway Figure Optical Character Recognition, )
Genes: SGK1

## PMC3219092__F3
Nox regulation of the PI3K/AKT pathway (Pathway Figure Optical Character Recognition, )
Genes: BAD, FOXO1, HIF1A, PTEN, SRC

## PMC10558021__F2
Cyclophosphamide metabolic pathway (Pathway Figure Optical Character Recognition, )
Genes: CYP2B6, CYP2C19, CYP2C9, CYP3A4, CYP3A5

## PMC11049850__F3
Molecular mechanisms of LPS bacterial interaction with dental stem cells (Pathway Figure Optical Character Recognition, )
Genes: DMP1, DSP, IL6, MYD88, TLR4

## PMC2548289__F1
Hereditary Hemochromatosis in the Post HFE Era (Pathway Figure Optical Character Recognition, )
Genes: HFE, HJV, TFR2

## PMC10609905__F1
Vitamin D synthesis pathway (Pathway Figure Optical Character Recognition, )
Genes: CYP24A1, CYP27B1, FGF2, MYH1, VDR

## PMC10707854__F2
Mechanism and Progress of Natural Products in the Treatment of NAFLD-Related Fibrosis (Pathway Figure Optical Character Recognition, )
Genes: SMAD2, SMAD3, SMAD4, SMAD7

## PMC10141597__F1
Profiling Germinal Center-like B Cell Responses to Conjugate Vaccines Using Synthetic Immune Organoids (Pathway Figure Optical Character Recognition, )
Genes: BCR, CD40, MBP

## PMC11064406__F3
Intracellular copper distribution pathways (Pathway Figure Optical Character Recognition, )
Genes: ATOX1, ATP7A, ATP7B, CCS, COX17, SOD1

## PMC11359136__F2
HCMV regulates the classical Wnt/Beta-catenin signaling pathway (Pathway Figure Optical Character Recognition, )
Genes: APC, CTNNB1, LRP5, LRP6

## PMC10840486__F9
Schematic illustration showing synergistic calcium supplementation and SIM delivery strategy for osteoporosis (Pathway Figure Optical Character Recognition, )
Genes: BMP2, F3, RUNX2

## PMC11351910__F5
JAK/STAT signaling pathway and miRNAs in pancreatic cancer (Pathway Figure Optical Character Recognition, )
Genes: EPO, MYC, NMI, NOS2, SOCS6

## PMC2879972__F4
Illustration of different mechanisms of MUC1 and MUC4 for the repression of apoptosis (Pathway Figure Optical Character Recognition, )
Genes: ERBB2, FADD, FGFR3, MUC1, MUC4

## PMC10151377__F3
Insights into the pharmacological and therapeutic effects of apigenin in liver injuries and diseases (Pathway Figure Optical Character Recognition, )
Genes: ADM, ATG7, CTNNB1

## PMC2810509__F2
BIOLOGY OF VASCULAR MALFORMATIONS OF THE BRAIN (Pathway Figure Optical Character Recognition, )
Genes: CCM2, CDH5, ITGB1, RHO

## PMC2268988__F3
Life and death decisions by the E2F transcription factors (Pathway Figure Optical Character Recognition, )
Genes: APAF1, BAD, BAX, MDM2, SIRT1, TOPBP1

## PMC10896652__F1
Relationship between NGF/TrKA signaling pathway and KOA peripheral hyperalgesia (Pathway Figure Optical Character Recognition, )
Genes: NGF, PGP, TRPV1

## PMC11354767__F6
GPR30 signaling pathway (Pathway Figure Optical Character Recognition, )
Genes: EGFR, GRB2, HBEGF, SRC, STAT3

## PMC2939392__F2
Proposed inhibitory mechanisms of SOCS1 on TLR signaling (Pathway Figure Optical Character Recognition, )
Genes: IRF3, MAL, MYD88, SOCS1, TIRAP, TLR4

